distal tubule development (GO:0072017)
Rattus norvegicus, miEAA, GO Annotations indirect mature

microRNAs (3):
- rno-miR-34a-3p
- rno-miR-34a-5p
- rno-miR-652-3p
